microRNA set: regulation of apoptotic process involved in outflow tract morphogenesis (GO:1902256)
Species: Mus musculus
Database: miEAA, GO Annotations indirect mature

microRNAs (15):
mmu-miR-1192 mmu-miR-141-3p mmu-miR-145a-5p mmu-miR-199a-5p mmu-miR-200a-3p mmu-miR-2136 mmu-miR-23a-3p mmu-miR-23b-3p mmu-miR-31-5p mmu-miR-335-3p mmu-miR-466d-5p mmu-miR-466i-5p mmu-miR-466k mmu-miR-466l-5p mmu-miR-495-3p
